Organism: Homo sapiens
Source: ChEA3 tissue library, lymphatic
Content: genes co-expressed with the factor in samples of this tissue

Co-expressed genes (300):
CH17-140K24.5, CYCSP39, NACAD, FBXL7, ECSCR, RHOJ, SRPX, ERG, MYLKP1, TBX18, CAV2, EFNB2, PALMD, PRRG1, LEPR, COLEC12, SCNN1B, TGIF2LX, RP11-395L14.13, TM4SF1, TCF15, CDH13, WWTR1, SLC30A3, FOXC2,
HOXD10, HOXD9, DNAJB4, TUBB6, DLC1, TCF7L1, NRARP, ARAP3, ARHGEF15, FERMT2, ARMC10P1, SOX7, MSRB3, RCN1P1, HIPK4, TBX1, CFL2, NUDT4, PALM, INPP1, GPRC5B, JCAD, VAMP3, APP, RPL23AP26,
EMCN, RP11-382A20.3, GLRB, SEPTIN10, FABP5, SGCE, CAV1, MYOC, PCOTH, EOGT, CYB5R3, SH3D19, SGIP1, CD34, CGNL1, HBEGF, LATS2, A4GALT, CIMAP1D, HOXD8, FBLIM1, IQCJ-SCHIP1, PSPC1P2, TSPAN18, BMX,
MYZAP, SCHIP1, RADIL, CCN1, TRIM54, ANXA5, DCN, SBDS, PCNPP3, PCDHGB7, NYAP1, DNAJC5G, RASSF8, RP11-322E11.6, SUB1P3, PLAAT3, CCDC149, LRCH2, AC009336.19, TEAD2, RP11-241I20.4, PROCR, RAPGEF4, EMP1, PLA2G4A,
TMEM88, TGFB2, C8orf48, VWFP1, EPHA2, MGP, SHISA4, GLT8D2, CD9, RP11-382N13.3, PAM, RP11-629O4.1, TIPE3, PAMR1, NXN, C2CD4B, OMD, FABP5P7, EHD2, LEPROT, GNG12, DPT, NEXN, TULP3, LHFPL6,
RP11-420L9.2, ANXA2P1, RNF148, NDRG4, RAMP2, LMX1A, GINM1, CNN3, BST1, REEP1, CYP1D1P, BCL6B, PRCP, FABP5P10, FABP5P12, SUMO1P4, DIPK2B, MET, AC013461.1, CAVIN1, SMTN, NPIPA2, SCARA3, CCL2, HRCT1,
ARMCX1, GXYLT1P2, PCDHB7, CTDSPL, ANXA2, PPIC, SSH1, PRTFDC1, TIMP2, MXRA7, B3GNT5, BMP6, KLHL4, SBK3, ROBO3, CHMP3, BMP4, PPP2CB, PDGFC, LDB2, TUBB2BP1, VN1R110P, RP11-444C12.1, XG, DNM1P28,
OGN, SLC25A1P1, EPB41L2, COX20P1, RP11-432N13.2, SVIL, RIPPLY2, KCTD9, GDF10, PARVA, RUNX1T1, MANSC1, PDLIM1, BCAR1, EPAS1, ENTREP1, C17orf58, CDH5, CYP4X1, RP11-174O3.1, RP11-481H12.1, FKBP9, TCEAL4, MFAP2, FGD5,
ACSS2, DOCK6, NPTN, SPNS2, CDK2AP1, WFS1, FILIP1L, SHB, RP1-263J7.2, HEXB, MYCT1, HOXD1, GJA4, REXO2, CRTAC1, HPSE2, SPART, ANGPTL2, FIBCD1, CAMSAP2, THSD4, PHLDB2, SEPTIN5, ZNF423, PGM5,
UACA, SGMS2, RPGR, HOXD11, TJP1, BCL2L2, FLNC, TSPAN5, TMEM252, PROX1, TNFAIP1, SNX7, KBTBD11-OT1, RASSF10, CAVIN3, NRN1, CRLF1, GNAT1, NRG3, YWHAH, PRKAA2, AC002486.3, THRA, KITLG, TMEM255B,
ACKR3, ERHP2, STK38L, RPL36AP55, AFAP1, TUBAL3, LYPD6, FOXC1, SOCS2, PDIA5, LOX, DEPP1, SAMD4A, ASAP2, ANXA2P3, CALU, RAP1BP1, CFD, TMEM109, CPNE2, GSN, NID1, RBFOX2, AC005251.3, ADGRL4,
NBL1, RAB11A, KB-1410C5.1, ARHGEF37, CORO1C, ME3, THSD1, TRIM16, RAB5A, CTD-2270N23.1, MID1, TYRP1, TNFRSF10D, PCDHGA2, EEF1A1P34, PMP22, RBMS2, ARHGAP21, TMEM237, AL513122.2, FZD6, NR2F1, CHSY1, KIF13A, MSANTD3

Transcription factor: CCDC169-SOHLH2 (CCDC169-SOHLH2 readthrough)
